# STAT4 (signal transducer and activator of transcription 4)

Organism: Homo sapiens
Source: DoRothEA
Confidence scale: A (highest, curated) to E (lowest, predicted from motifs or co-expression)

Confidence B, negative mode of regulation (1):
SOCS3

Confidence B, positive mode of regulation (9):
- CCND2 (cyclin D2)
- IFNG (interferon gamma)
- IL2RA (interleukin 2 receptor subunit alpha)
- IRF1 (interferon regulatory factor 1)
- MYC (MYC proto-oncogene, bHLH transcription factor)
- PIM1 (Pim-1 proto-oncogene, serine/threonine kinase)
- PRF1 (perforin 1)
- S100A4 (S100 calcium binding protein A4)
- TBX21 (T-box transcription factor 21)
